PFOCR Pathways 2023
Organism: Homo sapiens
Source: Enrichr
Each entry lists genes read from a pathway figure of a published paper.

## PMC7825801 F3
Genes: CPT1A, FASN, ACY1, HTD2, HADH

## PMC7836194 F2
Genes: FOXD3, CCND1, CDK4, DNMT3B, MYC, ATG2B, PTEN, DNMT1

## PMC4000109 F2
Genes: TGFB1, GDF15, MMP2, MMP9, NODAL, BMP6

## PMC4771656 F7
Genes: MMP2, BAD, CDH1, BCL2, BAX, SFN, MMP9

## PMC4772163 F5
Genes: RAMP3, DDC, MEF2C, SPHK1, OXT, SHANK3, MYLK, MAPK13

## PMC4773096 F1
Genes: RHEB, PTEN, TSC1, GRB2, PDK1, MTOR

## PMC4773745 F1
Genes: HHAT, SOX2, SHH, MYC, SUFU, PTCH1, NANOG

## PMC4774216 F1
Genes: MAG, ROCK1, ROCK2, PTEN, LPA, LINGO1, C3

## PMC4774549 F4
Genes: RNF26, CGAS, TRIM32, RNF5, TRIM56

## PMC6073315 F1
Genes: POMC, ARC, NPY, MC4R, TRH, CRH, MTOR, AGRP

## PMC4775036 F5
Genes: CNTF, FLT3, NANOG, TREM1, NGF

## PMC4951304 F1
Genes: CDK6, CDK4, MYC, CDK2, CDC7, DKK3

## PMC140192 F7
Genes: SMAD3, SMAD2, SMAD4, NODAL, EGFR

## PMC4777846 F7
Genes: NCEH1, ABCA1, LRP1, WNT5A, ABCG1

## PMC4777991 F1
Genes: IGF2R, IGFBP3, IGF2BP2, IGF2BP1, IGF2BP3, IGF1R

## PMC4778253 F4
Genes: WNT2B, SOX2, SHH, NOG, FGF10, NKX2-1, WNT2, EPHB3

## PMC4778854 F3
Genes: EFS, HDAC4, APC, CCND2, PTTG2, PRKDC

## PMC7049637 F3
Genes: SHH, MMP1, CDH2, STAT3, FN1, EGFR, MMP1A

## PMC1993906 F16
Genes: SRC, PLCB4, PLCB2, PLCB3, PLCB1, CDC42

## PMC4779832 F4
Genes: PRX, CUL3, GSS, FYN, NEDD8

## PMC4780366 F4
Genes: BAP1, EIF1AX, GNAQ, PRAME, SF3B1

## PMC4922058 F4
Genes: LDHB, ALDH2, CHKA, LPCAT2, LCAT, AGPAT4

## PMC5502590 F1
Genes: MYD88, TRAF6, IRAK1, TIRAP, IRAK4, TAB2, TAB1

## PMC4783980 F2
Genes: CABIN1, MEF2D, CD4, PLCG1, CAPN2

## PMC4784301 F4
Genes: FH, C2, LIPA, FLNB, CS, SDHA

## PMC4785256 F5
Genes: SMAD2, SMAD4, SMAD7, SMAD6, TGFBR2

## PMC4786634 F1
Genes: MYD88, MAVS, MFN2, TXNIP, NLRP3

## PMC4788817 F6
Genes: CRHR1, CRH, CCN3, AQP4, TLR4

## PMC4789659 F4
Genes: DAPK2, DYRK2, DAPK1, DAPK3, HIPK2, HIPK1, HIPK4, HIPK3

## PMC7243768 F2
Genes: CXCL10, IL21, APC, TRAF6, TIRAP, TRAF3, IRAK4

## PMC4790586 F5
Genes: ZEB1, FOXC2, ZEB2, CDH2, STAT3, CDH1, CD24

## PMC6515307 F1
Genes: CD86, IL10, APC, CD80, CTLA4, IL2

## PMC3260807 F1
Genes: RHEB, RPS6, PTEN, TSC2, TSC1, BRAF, MTOR

## PMC4791550 F2
Genes: SOCS3, SOCS1, CISH, STAT3, PRDM1, CXCR5, BATF

## PMC4791795 F2
Genes: EGF, DAXX, MAK, LTA, NGF, NLK

## PMC4792035 F1
Genes: BTC, EGF, TGFA, AREG, HBEGF, EGFR

## PMC4049637 F1
Genes: COQ5, COQ4, COQ3, COQ2, PHB1, COQ9, COQ7, COQ6

## PMC4795462 F1
Genes: ACLY, BAP1, PBRM1, FAS, SETD2, HK2

## PMC7478169 F1
Genes: RHEB, MLST8, TSC2, TSC1, MTOR

## PMC4796178 F1
Genes: TF, TRF, TFEB, BNIP3, SIRT1, MTOR, BNIPL

